identical protein binding
Nakaseomyces glabratus CBS 138, Gene Ontology annotations

Binding to an identical protein or proteins.

Identifier: GO:0042802
Synonyms: isoform-specific homophilic binding
Parent terms: is a protein binding
Child terms with annotated genes: protein homodimerization activity (4)
Aspect: molecular function
Evidence codes: IEA electronic annotation

Genes annotated directly (1):
- CAGL0E02783g: enables, IEA

Further genes annotated to more specific terms (4):
GPD1, GPD2, MGE1, TBF1
